Relations of Homo sapiens TMCC1 in MSigDB transcription factor motif sets, through Pathway Commons

TMCC1 has its expression controlled by BACH2; ESRRA; FOXA1; FOXD1; FOXF2; FOXQ1; GFI1; HAND1; HSF1; JUN; LEF1; MAFG; NFE2; NFE2L1; NFIL3; PCBP1; POU2F1; SMAD4; TEF; VSX1.